Organism: Homo sapiens
Source: miEAA, miRPathDB GO Molecular function mature

microRNAs (20):
- hsa-miR-3934-5p
- hsa-miR-652-3p
- hsa-miR-516a-3p
- hsa-miR-548c-3p
- hsa-miR-6811-5p
- hsa-miR-148a-3p
- hsa-miR-152-3p
- hsa-miR-382-3p
- hsa-miR-8063
- hsa-miR-6506-5p
- hsa-miR-103a-3p
- hsa-miR-2115-5p
- hsa-miR-4795-3p
- hsa-miR-148b-3p
- hsa-miR-6511b-5p
- hsa-miR-126-5p
- hsa-miR-516b-3p
- hsa-miR-107
- hsa-miR-7162-5p
- hsa-miR-125a-3p

microRNA set: endoribonuclease activity cleaving miRNA-paired mRNA
